aminoacyl-tRNA metabolism involved in translational fidelity
Danio rerio, Gene Ontology annotations

Any process which detects an amino-acid acetylated tRNA is charged with the correct amino acid, or removes incorrect amino acids from a charged tRNA. This process can be performed by tRNA synthases, or by subsequent reactions after tRNA aminoacylation.

Identifier: GO:0106074
Parent terms: is a tRNA metabolic process; is a regulation of translational fidelity
Aspect: biological process
Evidence codes: IEA electronic annotation

Genes annotated directly: involved in, IEA (7):
- aars2 (alanyl-tRNA synthetase 2, mitochondrial (putative))
- aarsd1 (alanyl-tRNA synthetase domain containing 1)
- dtd1 (D-aminoacyl-tRNA deacylase 1)
- iars1 (isoleucyl-tRNA synthetase 1)
- iars2 (isoleucyl-tRNA synthetase 2, mitochondrial)
- lars1b (leucyl-tRNA synthetase 1b)
- vars1 (valyl-tRNA synthetase 1)
